Organism: Homo sapiens
Source: Harmonizome dataset GO Biological Process Annotations
Set type: biological process
Association: gene-biological process associations from curated gene annotations
Measurement: association by literature curation

Genes (15):
- ACTN4 (actinin alpha 4)
- ANK3 (ankyrin 3)
- ATP1B1 (ATPase Na+/K+ transporting subunit beta 1)
- ATP1B2 (ATPase Na+/K+ transporting subunit beta 2)
- ATP1B3 (ATPase Na+/K+ transporting subunit beta 3)
- CHP1 (calcineurin like EF-hand protein 1)
- DMD (dystrophin)
- DRD4 (dopamine receptor D4)
- FXYD1 (FXYD domain containing ion transport regulator 1)
- GLRX (glutaredoxin)
- NOS1 (nitric oxide synthase 1)
- SLC9A1 (solute carrier family 9 member A1)
- TESC (tescalcin)
- WNK2 (WNK lysine deficient protein kinase 2)
- WNK3 (WNK lysine deficient protein kinase 3)

Gene list: positive regulation of sodium ion transmembrane transport
Any process that activates or increases the frequency, rate or extent of sodium ion transmembrane transport. (Gene Ontology, GO_1902307)
Link: http://amigo.geneontology.org/amigo/term/GO:1902307
